Gene list: dorsal fin development
Species: Danio rerio
Database: FishEnrichr library Phenotype GeneRIF Predicted zscore
Set type: genes predicted for the term from their co-expression with genes already linked to it

Genes (93):
frem3, met, thbs4b, itga8, wnt5b, aqp3a, col18a1a, frem1b, znf503, cdon, slc9a3.2, cfl1l, cemip2, pax9, yap1, fras1, tfap2c, enc3, col4a5, bhlha9, tfap2a, mmp11a, erbb2, fbn3, jupa,
ntn2, kremen1, col1a1b, angptl2b, slit3, lmx1ba, fzd2, serpinh1b, mmp14b, lfng, gpc4, egfl6, vclb, lama5, col1a1a, pard6gb, pak2a, lamb1a, lum, fbln1, sdc2, net1, krt8, fgfr2, sp9,
amotl2a, prdm5, ephb4b, sparc, hoxb8a, rpl5a, cd2ap, loxa, vwa2, ackr3b, adgrg6, ybx1, gli2a, notch3, akt2, gfpt1, and2, dlx5a, creb3l2, cnn2, plod1a, fgfr1a, mmp2, smo, twist3,
dlx3b, col12a1b, mmp14a, ptch2, boc, mdka, cav1, cyp26b1, ajuba, col4a6, pdgfra, hmcn2, tp63, itgav, frem2a, anxa3a, myh9a, vap
